Organism: Candidozyma auris
Source: Gene Ontology annotations
Aspect: biological process
Evidence codes: IMP mutant phenotype

Genes annotated directly (3):
- UME6: acts upstream of or within, IMP PMID:39297645
- SCF1: acts upstream of or within, IMP PMID:39297645
- ALS4498: acts upstream of or within, IMP PMID:39297645

Further genes annotated to more specific terms (18):
- ALS5
- B9J08_004477
- CDR1 (ATP-binding cassette multidrug transporter)
- CSA1
- HGC1 (cyclin)
- HYR3
- IFF4
- IFF4109
- KRE6
- MDR1 (Mdr1p)
- PGA26 (Pga26p)
- PGA52 (Pga52p)
- PGA7
- PLB3 (lysophospholipase)
- RDC3
- SAP5
- SNQ2 (ATP-binding cassette transporter)
- YHD3

GO term: aggregation of unicellular organisms
The clustering together of unicellular organisms in suspension form aggregates.
Identifier: GO:0098630
Synonyms: aggregation of single cell organisms
Parent terms: is a cell aggregation
Child terms with annotated genes: biofilm formation (21)
